fatty-acyl-CoA catabolic process
Homo sapiens, Gene Ontology annotations

The chemical reactions and pathways resulting in the breakdown of a fatty-acyl-CoA, any derivative of coenzyme A in which the sulfhydryl group is in thiolester linkage with a fatty-acyl group.

Identifier: GO:0036115
Synonyms: fatty-acyl-CoA breakdown; fatty-acyl-CoA catabolism; fatty-acyl-CoA degradation
Parent terms: is a fatty-acyl-CoA metabolic process; is a sulfur compound catabolic process; is a purine-containing compound catabolic process; is a nucleoside phosphate catabolic process; is a fatty acid derivative catabolic process
Child terms with annotated genes: medium-chain fatty-acyl-CoA catabolic process (4); long-chain fatty-acyl-CoA catabolic process (1); butyryl-CoA catabolic process (3); propionyl-CoA catabolic process (3)
Aspect: biological process
Evidence codes: IMP mutant phenotype

Genes annotated directly (1):
- FITM2 (fat storage inducing transmembrane protein 2): involved in, IMP PMID:32915949

Further genes annotated to more specific terms (5):
ACOT7, MMUT, NUDT19, NUDT7, NUDT8
